single-stranded DNA binding
Candida albicans SC5314, Gene Ontology annotations

Binding to single-stranded DNA.

Identifier: GO:0003697
Synonyms: ssDNA binding
Parent terms: is a DNA binding
Child terms with annotated genes: sequence-specific single stranded DNA binding (4); DNA/DNA annealing activity (4)
Aspect: molecular function
Evidence codes: IBA biological aspect of ancestor; IDA direct assay; IEA electronic annotation; IGI genetic interaction

Genes annotated directly (5):
- DLH1 (recombinase): enables, IGI with SGD:S000000981 PMID:8725225; IBA
- MCM6 (MCM DNA helicase complex subunit): contributes to, IEA | enables, IBA
- PIF1 (DNA helicase): enables, IDA PMID:34166917; IBA
- RFA2 (Rfa2p): enables, IDA PMID:23140133; IBA
- WSS1: enables, IDA PMID:37080389

Genes annotated directly: contributes to, IEA (5):
- BRN1 (condensin subunit)
- SMC2 (condensin subunit)
- SMC4 (condensin subunit)
- YCG1 (condensin subunit)
- YCS4 (condensin subunit)

Genes annotated directly: enables, IEA; IBA (6):
CAALFM_CR03590CA, CAALFM_C103270WA, POL1, CAALFM_CR03440WA, SMC6, RAD2

Genes annotated directly: enables, IEA (6):
- CAALFM_C307690CA (uncharacterized protein)
- CAALFM_C407220CA (cohesin-loading factor complex subunit)
- CAALFM_CR02890CA (DNA-directed RNA polymerase III subunit)
- MIS11 (trifunctional formate-tetrahydrofolate ligase/methenyltetrahydrofolate cyclohydrolase/methylenetetrahydrofolate dehydrogenase)
- RAD52 (recombinase)
- RTF1 (Rtf1p)

Genes annotated directly: enables, IBA (19):
- CDC45 (DNA replication initiation factor)
- RAD1 (ssDNA endodeoxyribonuclease)
- CDC46 (MCM DNA helicase complex subunit)
- RAD57 (putative DNA-dependent ATPase)
- CAALFM_C503030WA (uncharacterized protein)
- CDC47 (DNA replication licensing factor MCM7)
- SMC5 (DNA repair ATPase)
- RIM1 (Rim1p)
- PIM1 (ATP-dependent Lon protease)
- RPB7 (DNA-directed RNA polymerase II subunit)
- RAD10 (Rad10p)
- RAD51 (recombinase)
- CAALFM_CR03340CA (uncharacterized protein)
- CDC54 (MCM DNA helicase complex subunit)
- CAALFM_C107260CA (uncharacterized protein)
- MCM2 (MCM DNA helicase complex subunit)
- ISC1 (inositol phosphosphingolipid phospholipase)
- MCM3 (MCM DNA helicase complex subunit)
- CAALFM_CR00060CA (uncharacterized protein)

Further genes annotated to more specific terms (4):
RAD50, SBP1, RFA1, TEN1
